GO0016051 carbohydrate biosynthetic process
Homo sapiens, miEAA, miRWalk GO mature

microRNAs (21):
- hsa-miR-34a-5p
- hsa-miR-192-5p
- hsa-miR-590-3p
- hsa-miR-1-3p
- hsa-miR-98-5p
- hsa-miR-106a-5p
- hsa-miR-26b-5p
- hsa-miR-128-3p
- hsa-miR-17-5p
- hsa-miR-16-5p
- hsa-miR-101-3p
- hsa-miR-32-5p
- hsa-miR-124-3p
- hsa-miR-193b-3p
- hsa-miR-122-5p
- hsa-miR-215-5p
- hsa-miR-92a-3p
- hsa-miR-30b-5p
- hsa-miR-335-5p
- hsa-miR-186-5p
- hsa-miR-149-5p
